Organism: Mus musculus
Source: MSigDB 2026.2.Mm, GO biological process

Members (91):
St8sia1, Ube2j1, Alg5, Mgat4b, Gnptab, Stt3b, St8sia5, Mgat3, Krtcap2, Dpm3, Nus1, Pmm1, Prkcsh, Mgat4d, Dpm1, Derl3, Magt1, Alg13, Pofut4, Man2a2, Alg9, Alg3, Mgat5b, Mgat4a, Entpd6,
Mgat5, Tmem258, Gorab, Mgat4f, Mgat2, Ddost, Alg1, Dolpp1, Pate6, Dpagt1, Alg8, Pgm3, Alg14, Alg10, Dhdds, Frey1, B4galt7, Uggt2, Mogs, Tmem165, Pmm2, Glt28d2, Alg6, Man2a1, Dolk,
Ost4, Engase, Fut8, Uggt1, B4galt1, Srd5a3, St8sia2, Dpm2, Tusc3, Dad1, Alg11, Gorasp1, Slc39a8, St3gal4, Pofut3, Serpina1b, Rpn2, Fut9, St8sia3, Man1c1, Ganab, St3gal1, Entpd5, Rpn1, Serpina1a,
St8sia6, Ext2, Alg2, Alg12, Ostc, Ganc, Mgat4c, Mgat1, Cwh43, Stt3a, Fut4, St6gal1, Rft1, St8sia4, Mgat4e, Man1b1

Gene set: GOBP_PROTEIN_N_LINKED_GLYCOSYLATION
protein N-linked glycosylation
Exact source: GO:0006487
